Organism: Xenopus laevis
Source: Gene Ontology annotations
Aspect: biological process
Evidence codes: ISA sequence alignment

Genes annotated directly (1):
- fkbp1a.L (FKBP prolyl isomerase 1A L homeolog): acts upstream of or within, ISA PMID:11341768

GO term: amyloid fibril formation
The generation of amyloid fibrils, insoluble fibrous protein aggregates exhibiting beta sheet structure, from proteins.
Identifier: GO:1990000
Parent terms: is a protein metabolic process; is a supramolecular fiber organization
